Gene set: PMC9174882-EMMM-14-e15816-s004.xlsx-MYC GeneSigs-DANG REGULATED BY MYC DN
Species: Homo sapiens
Database: Enrichr library Rummagene signatures
Study: PMC9174882
Set type: gene sets mined from supplementary tables of open-access papers
Resource: https://rummagene.com/

Labelled down (266):
RARA, LYZ, RSAD2, NXN, PLAUR, ANXA6, GBP1, REN, GAS1, COL1A2, NIBAN1, TMEM126A, LAMP2, RPS12, TSPAN7, CD151, ADM, MAN2B1, ITM2B, NCAM1, POSTN, KLF7, POM121C, SERPINE1, UGT2B28,
MGP, VLDLR, PLA1A, PTPRN, PERP, MYO1B, F2R, TGFBR2, MT2A, OAS1, SDCBP, UGT1A6, GBP3, GTF2H2C_2, IMPACT, CAVIN3, CANX, FSTL1, CDKN2B, MAP3K1, MAGI2, NREP, HNRNPH1, PIM1, SLC2A5,
H3-3A, IRAG2, SNCA, TRIM31, VEGFD, MTREX, IFIT1, FCGRT, UGT2B17, IGF2R, PEX19, TGFB1, MSN, CDKN1A, AKT2, DGKZ, ARHGAP25, CASP1, GAA, RAB10, GCN1, PAK2, WFS1, IER3, ISCU,
SYNJ1, ID3, INHBA, UGT2B7, VARS1, GADD45G, CD47, MDM2, ARPC4, PPP2R5E, MLF2, SCPEP1, CSPG4, PPIE, GPC1, TRIP12, FADS2, NPPB, MT1X, CTBS, CASP3, CSDE1, ZXDA, POM121B, THBS1,
SLC2A2, FBLN5, RB1, ARF4, SCAMP1, AQP1, PLAC8, SFN, FOXN3, CCNH, SUMO1, ATRX, SERINC3, FN1, GOLGA2, DUSP1, DDIT3, HSPB1, PDLIM7, ARVCF, RABIF, MYL12B, COL5A1, ALDH9A1, FTH1,
CSK, AKT1, GADD45A, MYO1C, SP3, MAPK3, SPARC, LXN, GNAS, SLC11A1, CPD, B3GALT1, HIVEP2, ARHGEF7, CAST, ID2, TIMP2, VCAM1, F3, NMT1, CALD1, IFIT1B, PDGFB, FOSL2, BDNF,
TCHH, CHAF1B, PEA15, CD3E, ITGB1, ZXDB, UGT2B4, CSTB, FTL, RPS23, PAM, CAV1, CYFIP2, PDGFRB, IRF7, CDKN1B, IFI35, JPH2, APP, GTF2H2, PYCR1, GLYR1, ALB, PLS3, SPTAN1,
CXCL10, MYL12A, VEGFA, SERPINB1, COL1A1, PMAIP1, HMOX1, GBP2, ELAVL4, MCC, PDGFRA, KIF14, CD48, UGT2B10, CTSB, TPM1, THY1, UBE2L5, NPRL3, GM2A, EDN1, ITGAL, GLT8D1, A2M, ROCK1,
UBE2L3, PPP1R15A, ACP5, RAB2A, VHL, NPC2, CCNG2, TMSB4X, ACSL1, SUCLA2, GABRG2, DUSP6, RRM2B, TSPO, PLD1, ZFP36L1, LAMC1, LAMP1, NUCB1, TANGO6, DNTT, IL1RAP, GTF2H2C, COL6A3, SFXN3,
GPM6B, COL3A1, DDX5, YME1L1, CDH2, ERBB2, PTPN1, POM121, ERRFI1, VAMP3, ANXA4, NDRG1, UGT1A1, BRD2, HBEGF, DDB2, CCN2, CEBPA, UGT2B11, FAS, CCND1, PMP22, PRLR, PHLDB1, CDKN2A,
TCTA, TCN2, LIMS1, CKAP2L, KLF4, ILK, LOX, UGT2B15, CRYAB, PTPA, GDI1, AKAP12, FZD1, H3-5, SLC4A1, CFB
